Curated Gene Ontology annotations of one organism
Evidence codes: IDA direct assay

cysteine-type endopeptidase activity (molecular function, GO:0004197)
- R4TUW8 (legumain): enables, IDA PMID:24696276

Organism: Angiostrongylus cantonensis
